# regulation of transcription regulatory region DNA binding

Organism: Mus musculus
Source: Gene Ontology annotations
Aspect: biological process
Evidence codes: ISS sequence or structural similarity

Any process that modulates the frequency, rate or extent of transcription regulatory region DNA binding.

Genes annotated directly (1):
- Zbtb7a (zinc finger and BTB domain containing 7a): involved in, ISS

Further genes annotated to more specific terms (6):
- Foxc1 (forkhead box C1)
- Pou4f2 (POU domain, class 4, transcription factor 2)
- Id2 (inhibitor of DNA binding 2)
- Pou4f1 (POU domain, class 4, transcription factor 1)
- Gata3 (GATA binding protein 3)
- Sox11 (SRY (sex determining region Y)-box 11)

Identifier: GO:2000677
Parent terms: is a regulation of DNA binding
Child terms with annotated genes: negative regulation of transcription regulatory region DNA binding (2); positive regulation of transcription regulatory region DNA binding (4)
